# dicarboxylic acid transmembrane transporter activity

Organism: Saccharomyces cerevisiae S288C
Source: Gene Ontology annotations
Aspect: molecular function
Evidence codes: IDA direct assay; IEA electronic annotation

Enables the transfer of dicarboxylic acids from one side of a membrane to the other. A dicarboxylic acid is an organic acid with two COOH groups.

Genes annotated directly (4):
- DIC1 (Dic1p): enables, IDA PMID:9020177; IDA PMID:9559855
- DIP5 (dicarboxylic amino acid permease): enables, IDA PMID:10654085
- ODC1 (mitochondrial 2-oxodicarboxylate carrier): enables, IDA PMID:11013234; IEA
- ODC2 (mitochondrial 2-oxodicarboxylate carrier): enables, IDA PMID:11013234; IEA

Further genes annotated to more specific terms (7):
AGC1 AVT5 AVT6 AVT7 OAC1 SFC1 YHM2

Identifier: GO:0005310
Parent terms: is a carboxylic acid transmembrane transporter activity
Child terms with annotated genes: L-glutamate transmembrane transporter activity (6); alpha-ketoglutarate transmembrane transporter activity (1); C4-dicarboxylate transmembrane transporter activity (7); isopropylmalate transmembrane transporter activity (1); malonate(1-) transmembrane transporter activity (1)
